GO term: catalytic step 2 spliceosome
Species: Nakaseomyces glabratus CBS 138
Database: Gene Ontology annotations
Description: A spliceosomal complex that contains three snRNPs, including U5, bound to a splicing intermediate in which the first catalytic cleavage of the 5' splice site has occurred. The precise subunit composition differs significantly from that of the catalytic step 1, or activated, spliceosome, and includes many proteins in addition to those found in the associated snRNPs.
Identifier: GO:0071013
Parent terms: is a spliceosomal complex; is a catalytic complex
Aspect: cellular component
Evidence codes: IEA electronic annotation

Genes annotated directly (1):
- CAGL0A02772g: part of, IEA
